Organism: Homo sapiens
Source: DisGeNET, all sources
Class: Disease or Syndrome

Score 0.3 or more (1):
ANO6

Score below 0.1, mostly text-mined (14):
- ADAM10 (ADAM metallopeptidase domain 10)
- ANXA5 (annexin A5)
- KLK3 (kallikrein related peptidase 3)
- FLNB (filamin B)
- MYH3 (myosin heavy chain 3)
- ABCB4 (ATP binding cassette subfamily B member 4)
- PLAG1 (PLAG1 zinc finger)
- PROS1 (protein S)
- NPEPPS (aminopeptidase puromycin sensitive)
- MMD (monocyte to macrophage differentiation associated)
- PSAT1 (phosphoserine aminotransferase 1)
- ANO1 (anoctamin 1)
- ANO10 (anoctamin 10)
- ANO5 (anoctamin 5)

Disease: Scott Syndrome
UMLS: C0796149
